Organism: Homo sapiens
Source: Comparative Toxicogenomics Database

Marker or mechanism genes (16):
- CD40 (CD40 molecule): PMID 7621881
- CD40LG (CD40 ligand): PMID 7621881, 8656679
- CFLAR (CASP8 and FADD like apoptosis regulator): PMID 17659339
- GATA3 (GATA binding protein 3): PMID 21037568
- GSTP1 (glutathione S-transferase pi 1): PMID 11406608
- ICAM1 (intercellular adhesion molecule 1): PMID 7621881, 8656679
- KLHDC8B (kelch domain containing 8B): OMIM 236000
- MAPK1 (mitogen-activated protein kinase 1): PMID 7545087
- MTHFD2 (methylenetetrahydrofolate dehydrogenase (NADP+ dependent) 2, methenyltetrahydrofolate cyclohydrolase): PMID 24688052
- NFKBIA (NFKB inhibitor alpha): PMID 19223558
- PTPN1 (protein tyrosine phosphatase non-receptor type 1): PMID 24531327
- PVT1 (Pvt1 oncogene): PMID 21037568
- REL (REL proto-oncogene, NF-kB subunit): PMID 21037568
- TNFRSF8 (TNF receptor superfamily member 8): PMID 10908157, 12358914, 12453859, 16879607, 17261581
- TNFSF8 (TNF superfamily member 8): PMID 10908157, 11552987, 12358914, 7621881, 8656679
- UGT1A1 (UDP glucuronosyltransferase family 1 member A1): PMID 18768784

Therapeutic target genes (2):
- CSF3 (colony stimulating factor 3): PMID 17562247
- IFNA2 (interferon alpha 2): PMID 16170182

Disease: Hodgkin Disease
Identifier: MESH:D006689
